metanephros morphogenesis
Homo sapiens, miEAA, miRPathDB GO Biological process mature

microRNAs (4):
hsa-miR-199a-5p, hsa-miR-223-3p, hsa-miR-199b-5p, hsa-miR-140-5p
